Organism: Homo sapiens
Source: Harmonizome dataset GO Biological Process Annotations 2025
Set type: biological process
Association: gene-biological process associations from curated gene annotations
Measurement: association by literature curation

Genes (39):
TAF9, NCOA1, RXRB, THRB, TAF4, C5AR1, TAF5, ZBTB1, MBD4, TAF1, NR1H3, TBP, TFCP2, ANXA2, TAF7, TAF4B, NCBP1, TAF11, NCOA2, TAF13, NCBP2, TAF6, NCBP3, TAF2, TAF8,
NR1H2, HLTF, S100A10, CREB1, TAF3, FOXE3, PPARG, TAF10, TAF12, ATF4, THRA, VDR, RARA, RXRA

Gene set: mRNA transcription by RNA polymerase II
Link: http://amigo.geneontology.org/amigo/term/GO:0042789
